positive regulation of multicellular organism growth (GO:0040018)
Drosophila melanogaster, FlyEnrichr library GO Biological Process 2018

Set type: genes annotated to a Gene Ontology biological process

Genes (26):
- btsz (bitesize)
- chico (chico)
- Desat1 (Desaturase 1)
- ey (eyeless)
- Gbp1 (Growth-blocking peptide 1)
- Ilp2 (Insulin-like peptide 2)
- Ilp6 (Insulin-like peptide 6)
- InR (Insulin-like receptor)
- lic (licorne)
- Myc (Myc)
- Nf1 (Neurofibromin 1)
- Orct2 (Organic cation transporter 2)
- p38b (p38b MAP kinase)
- p53 (p53)
- PIP4K (Phosphatidylinositol 5-phosphate 4-kinase)
- Rassf (Ras association family member)
- S6k (Ribosomal protein S6 kinase)
- sNPF (short neuropeptide F precursor)
- sNPF-R (short neuropeptide F receptor)
- step (steppke)
- Synj (Synaptojanin)
- Tcs5 (Threonyl-carbamoyl synthesis 5)
- Tctp (Translationally controlled tumor protein)
- mTor (mechanistic Target of rapamycin)
- tsl (torso-like)
- upd2 (unpaired 2)
